Organism: Arabidopsis thaliana
Source: AGRIS AtRegNet

Confirmed direct targets, activated (1):
- CESA4 (cellulose synthase A4)

Transcription factor: AT1G77570
